# PMC8247203-12894 2021 856 MOESM1 ESM.docx-0-Up-regulated Genes Good Prognosis HR 1 Quadratic Down Genes 7

Organism: Homo sapiens
Source: Enrichr library Rummagene signatures
Set type: gene sets mined from supplementary tables of open-access papers
Resource: https://rummagene.com/

Labelled up (17):
- CFB (complement factor B)
- CHL1 (cell adhesion molecule L1 like)
- EGR3 (early growth response 3)
- HES1 (hes family bHLH transcription factor 1)
- KLF6 (KLF transcription factor 6)
- KRT14 (keratin 14)
- KRT19 (keratin 19)
- PPP1R15A (protein phosphatase 1 regulatory subunit 15A)
- RASD1 (ras related dexamethasone induced 1)
- SCUBE2 (signal peptide, CUB domain and EGF like domain containing 2)
- SLC26A4 (solute carrier family 26 member 4)
- SLPI (secretory leukocyte peptidase inhibitor)
- TCIM (transcriptional and immune response regulator)
- TFCP2L1 (transcription factor CP2 like 1)
- TNS4 (tensin 4)
- TRIB1 (tribbles pseudokinase 1)
- WEE1 (WEE1 G2 checkpoint kinase)

Study: PMC8247203
